umps-1
Caenorhabditis elegans, WormEnrichr library PPI Hubs BioGRID 2018

Set type: interaction partners of the named gene

Genes (12):
C16A3.5 C53D6.6 C55C3.1 erm-1 let-756 mrpl-12 R166.2 rpl-6 rps-15A rps-3A spcs-2 taf-9
